GO term: chorio-allantoic fusion
Species: Macaca mulatta
Database: Gene Ontology annotations
Description: The cell-cell adhesion process in which the cells of the chorion fuse to the cells of the allantois.
Identifier: GO:0060710
Parent terms: is a cell-cell adhesion; part of labyrinthine layer morphogenesis
Aspect: biological process
Evidence codes: IEA electronic annotation

Genes annotated directly (1):
- BMP7 (bone morphogenetic protein 7): involved in, IEA
